# autosomal dominant isolated ectopia lentis 1

Organism: Mus musculus
Source: Alliance of Genome Resources disease annotations
Evidence codes: IEA electronic annotation

An isolated ectopia lentis that has material basis in heterozygous mutation in the FBN1 gene on chromosome 15q21.

Associated genes (1):
- Fbn1 (fibrillin 1): implicated via orthology, IEA based on FBN1 (Hsa)

Identifier: DOID:0111150
Synonyms: autosomal dominant isolated ectopia lentis; ECTOL1
Parent terms: is a autosomal dominant disease; is a isolated ectopia lentis
